GO term: positive regulation of translational initiation
Species: Pseudomonas aeruginosa PAO1
Database: Gene Ontology annotations
Description: Any process that activates or increases the frequency, rate or extent of translational initiation.
Identifier: GO:0045948
Synonyms: up regulation of translational initiation; up-regulation of translational initiation; upregulation of translational initiation
Parent terms: is a regulation of translational initiation; is a positive regulation of translation
Regulates: positively regulates translational initiation
Aspect: biological process
Evidence codes: IEA electronic annotation

Genes annotated directly (1):
- rsmA (carbon storage regulator): involved in, IEA
